Posterior Leukoencephalopathy Syndrome
Homo sapiens, Harmonizome dataset CTD Gene-Disease Associations

Link: http://ctdbase.org/detail.go?type=disease&acc=MESH:D054038
Set type: disease
Association: gene-disease associations by manual literature curation
Measurement: association by literature curation

Genes (235):
MYC, ABCB1, BCL2, JUN, TP53, ABCC1, CASP3, BAX, SOD2, PARP1, CP, BCL2L1, ABCC2, RELA, FAS, ABCG2, NFKBIA, IL6, DDIT3, CAT, TNF, AKT1, CDKN1A, CYP3A4, CXCL8,
SRC, CASP8, TRIM2, MAPK1, CTSL, MCL1, BMP4, HMOX1, TNFSF10, POR, TNFAIP3, S100P, BIRC2, RRM2, FN1, MAPK8, NFKB1, ERBB2, PRC1, GSTP1, TNFRSF10B, GADD45A, SLC22A7, CDKN1B, DKK1,
TYMS, MAPK3, BIRC3, CYCS, UNG, NGF, TGFB1, CCN2, MMP1, S100A4, H2AX, ABCC3, VIM, CD274, NRP1, FASLG, NOS2, IGF1, XIAP, VEGFA, ALDH1A1, FLT1, TFAP2A, IGFBP5, SRGN,
PRL, PLA2G4A, IFNG, CDK2, EPO, THBS1, ATF3, CASP9, CFLAR, FOS, CCL2, CDK1, PPP1R15A, BRCA1, PSAP, STAT6, NR1I2, GSK3B, F3, COL6A3, MGMT, BTG2, IL15RA, BIRC5, UGT1A6,
VCAN, CD44, MMP3, OSBPL10, NR3C1, PPP3CA, AIFM1, KPNA2, TYMP, CCNB1, COL1A1, VCAM1, RGS4, F2, RB1, MYL9, TUBB3, MAP2, IGFBP3, HERPUD1, SERPINE1, CD68, BUB3, ATP7B, EGR1,
STAT3, COL4A1, SERPINH1, HSPA8, CYP1A1, MARCKS, CSF1, CCND1, PLAT, SULT1A1, TOP2A, BAD, DNAJA1, TLR4, PTPRZ1, CLU, NPPA, CDKN3, NFATC4, LRBA, CITED2, DPYD, TJP3, CXCL10, CCNE1,
SLC12A1, TAGLN, BID, HMGCS2, SLC47A1, MYO6, CYP2C8, DHFR, CYLD, S100A9, BSCL2, G6PC1, PKP2, ABCB11, MAPK14, NFATC3, FANCG, HDAC4, BNIP3, FNBP1, MUCL1, CA12, TGFBR3, CYP2C9, GPX2,
BBC3, ICAM1, RAC1, CDA, SCD, NPPB, CCNG1, GADD45B, COL4A2, ARL6IP5, CYP3A5, CHI3L1, NFE2L2, CTNNB1, CCN1, SPON1, PDCD1LG2, CCND3, ANXA1, CCNB2, TIMP1, GFRA1, IL1RN, EDNRB, INSIG1,
TGFB2, HSPA1B, CASP7, EIF4EBP1, CD24, KIF15, SELE, MELK, AREG, MTUS1, PLK4, ACKR3, GRB10, NQO1, PPARG, NR2F1, TOB1, SNAI2, ATF4, CALB1, MT1E, ID2, NCOA3, C3, PMAIP1,
PLTP, DDIT4, GEM, IL23A, GAMT, GSTM1, COL1A2, NUCLEOLIN, CXCL12, HNRNPA2B1
